mitotic sister chromatid cohesion (GO:0007064)
Danio rerio, FishEnrichr library GO Biological Process 2018

Set type: genes annotated to a Gene Ontology biological process

Genes (10):
pds5a, nipbla, naa50, cdca5, dscc1, rad21a, nipblb, mau2, smc3, pds5b
